GO Biological Process Annotations 2025
Organism: Homo sapiens
Source: Harmonizome
curated annotations of genes with biological processes

NDNF, SEMA3E (hypothalamic tangential migration using cell-axon interactions; The movement of a hypothalamic neuronal precursor tangentially through the forebrain using an interaction of the migrating cells with axons of other neurons. (Gene Ontology, GO_0021856))
NKX3-1 (regulation of androgen secretion; Any process that modulates the frequency, rate or extent of androgen secretion. (Gene Ontology, GO_2000834))
AK3, ENTPD7 (UTP metabolic process; The chemical reactions and pathways involving UTP, uridine (5'-)triphosphate. (Gene Ontology, GO_0046051))
FZD7 (regulation of ectodermal cell fate specification; Any process that mediates the specification of a cell into an ectoderm cell. (Gene Ontology, GO_0042665))
SMAD5, SP100, TMBIM1, ZDHHC7 (regulation of Fas signaling pathway; Any process that modulates the frequency, rate or extent of Fas signaling pathway. (Gene Ontology, GO_1902044))
BSG, CD200, SLC12A2, TLR2, TLR4 (regulation of matrix metallopeptidase secretion)
ENPP7, PRKCD (positive regulation of sphingomyelin catabolic process; Any process that activates or increases the frequency, rate or extent of sphingomyelin catabolic process. (Gene Ontology, GO_2000755))
PM20D1 (carbamoyl phosphate metabolic process; The chemical reactions and pathways involving carbamoyl phosphate, an intermediate in the urea cycle and other nitrogen compound metabolic pathways. (Gene Ontology, GO_0070408))
NTN1, RYK, SEMA3B, UNC5C, WNT5A (chemorepulsion of axon; The process in which a neuron growth cone is directed to a specific target site in response to a repulsive chemical cue. (Gene Ontology, GO_0061643))
PCSK5 (renin secretion into blood stream; The regulated release of renin into the blood stream by juxtoglomerular cells. (Gene Ontology, GO_0002001))
MTO1 (mitochondrial tRNA wobble uridine modification; The process in which a uridine in position 34 of a mitochondrial tRNA is post-transcriptionally modified. (Gene Ontology, GO_0070899))
CITED1, JAK3 (response to interleukin-2; Any process that results in a change in state or activity of a cell or an organism (in terms of movement, secretion, enzyme production, gene expression, etc.) as a result of an interleukin-2 stimulus. (Gene Ontology, GO_0070669))
TMC1, TMC2 (vestibular reflex; A reflex process in which a response to an angular or linear acceleration stimulus begins with an afferent nerve impulse from a receptor in the inner ear and ends with the compensatory action of eye muscles. Signaling never reaches a level of consciousness. (Gene Ontology, GO_0060005))
INHA, INHBA, INHBB (regulation of follicle-stimulating hormone secretion; Any process that modulates the frequency, rate or extent of the regulated release of follicle-stimulating hormone. (Gene Ontology, GO_0046880))
SAT2, SATL1, SLC38A1 (polyamine acetylation; The modification of polyamines by addition of acetyl groups. (Gene Ontology, GO_0032917))
SH2D3C, SLC44A4, SLC5A7 (acetylcholine biosynthetic process; The chemical reactions and pathways resulting in the formation of acetylcholine, the acetic acid ester of the organic base choline. (Gene Ontology, GO_0008292))
CHRNA3, CHRNB2, CHRNB4 (synaptic transmission involved in micturition; The process of communication from a neuron to a smooth muscle in the bladder that contributes to the expulsion of urine from the body. (Gene Ontology, GO_0060084))
GATA3 (regulation of cellular response to X-ray; Any process that modulates the frequency, rate or extent of cellular response to X-ray. (Gene Ontology, GO_2000683))
SLC6A9 (regulation of synaptic transmission, glycinergic)
FAH (homogentisate metabolic process)
HPRT1, PRTFDC1 (GMP catabolic process; The chemical reactions and pathways resulting in the breakdown of GMP, guanosine monophosphate. (Gene Ontology, GO_0046038))
ADHFE1 (anaerobic glutamate catabolic process)
SLC29A1, SLC29A2, SLC29A3 (uracil transport)
DCT, FGFR2 (ventricular zone neuroblast division; The proliferation of neuroblasts in the ventricular zone of the cerebral cortex. The neuronal progenitors of these cells will migrate radially. (Gene Ontology, GO_0021847))
ADCY8, GCG, GCGR, GNAS (cellular response to glucagon stimulus; Any process that results in a change in state or activity of a cell (in terms of movement, secretion, enzyme production, gene expression, etc.) as a result of a glucagon stimulus. (Gene Ontology, GO_0071377))
ARL13A, ARL13B, BBIP1 (receptor localization to non-motile cilium)
CACNG2, CACNG3, CACNG4, CACNG5, CACNG7, CACNG8 (neurotransmitter receptor diffusion trapping)
NPM1, OAS1, OAS3, PDE3A (regulation of ribonuclease activity; Any process that modulates the rate, frequency, or extent of ribonuclease activity, catalysis of the hydrolysis of phosphodiester bonds in chains of RNA. (Gene Ontology, GO_0060700))
AKT1, IGFBP5, TRIM16 (response to growth hormone; Any process that results in a change in state or activity of a cell or an organism (in terms of movement, secretion, enzyme production, gene expression, etc.) as a result of a growth hormone stimulus. Growth hormone is a peptide hormone that binds to the growth hormone receptor and stimulates growth. (Gene Ontology, GO_0060416))
CMPK2, DTYMK (dUDP biosynthetic process; The chemical reactions and pathways resulting in the formation of dUDP, deoxyuridine diphosphate (2'-deoxy-5'-uridylyl phosphate). (Gene Ontology, GO_0006227))
